RPL4A
Saccharomyces cerevisiae, YeastEnrichr library PPI Hubs BioGRID 2018

Set type: interaction partners of the named gene

Genes (135):
- ALB1 (Alb1p)
- APL4 (AP-1 complex subunit gamma)
- ARX1 (putative hydrolase)
- BCY1 (cAMP-dependent protein kinase regulatory subunit BCY1)
- BMH1 (14-3-3 family protein BMH1)
- BMH2 (14-3-3 family protein BMH2)
- BMS1 (GTPase BMS1)
- BRE5 (Bre5p)
- CBF5 (pseudouridine synthase CBF5)
- CDC28 (cyclin-dependent serine/threonine-protein kinase CDC28)
- CLA4 (serine/threonine protein kinase CLA4)
- CMP2 (calcineurin catalytic subunit A)
- CNA1 (calcineurin catalytic subunit A)
- CRM1 (exportin CRM1)
- CUE1 (Cue1p)
- DAP2 (dipeptidyl aminopeptidase)
- DBP8 (ATP-dependent RNA helicase DBP8)
- DHH1 (DExD/H-box ATP-dependent RNA helicase DHH1)
- DSN1 (MIND complex subunit DSN1)
- ECM29 (Ecm29p)
- EDC3 (Edc3p)
- EGD2 (Egd2p)
- ENP1 (snoRNA-binding rRNA-processing protein ENP1)
- ERB1 (ribosome biogenesis protein ERB1)
- ERP3 (Erp3p)
- ERV29 (protein ERV29)
- ESC1 (Esc1p)
- ESF1 (pre-rRNA-processing protein ESF1)
- FAP1 (Fap1p)
- FIN1 (Fin1p)
- GGA2 (phosphatidylinositol 4-phosphate-binding protein)
- GIS2 (mRNA-binding translational activator GIS2)
- GTR1 (Rag GTPase GTR1)
- HCA4 (RNA-dependent ATPase HCA4)
- HMG2 (hydroxymethylglutaryl-CoA reductase (NADPH) HMG2)
- HMT1 (protein-arginine omega-N methyltransferase HMT1)
- HSP82 (Hsp90 family chaperone HSP82)
- HXT7 (hexose transporter HXT7)
- HYP2 (translation elongation factor eIF-5A)
- IXR1 (DNA-binding transcription repressor IXR1)
- KAP95 (karyopherin beta)
- KRE33 (ribosome biosynthesis protein KRE33)
- KRR1 (ribosome biosynthesis protein KRR1)
- KTR3 (mannosyltransferase KTR3)
- LSG1 (ribosome biogenesis GTPase LSG1)
- LSM3 (U4/U6-U5 snRNP complex subunit LSM3)
- MAK21 (RNA-binding ribosome biosynthesis protein MAK21)
- MAK5 (ATP-dependent RNA helicase)
- MPP6 (Mpp6p)
- MRD1 (RNA-binding ribosome biosynthesis protein MRD1)
- MRT4 (ribosome assembly factor MRT4)
- NAF1 (RNA-binding snoRNP assembly protein)
- NAM2 (leucine--tRNA ligase NAM2)
- NOC2 (mRNA-binding ribosome synthesis protein NOC2)
- NOC4 (ribosome biosynthesis protein NOC4)
- NOG2 (putative GTPase NOG2)
- NOP14 (snoRNA-binding rRNA-processing protein NOP14)
- NOP15 (rRNA-binding ribosome biosynthesis protein NOP15)
- NOP4 (mRNA-binding ribosome biosynthesis protein NOP4)
- NOP7 (mRNA-binding ribosome synthesis protein NOP7)
- NSA1 (ribosome biosynthesis protein NSA1)
- NUG1 (RNA-binding GTPase NUG1)
- OPT1 (oligopeptide transporter OPT1)
- ORC1 (origin recognition complex subunit 1)
- PAT1 (deadenylation-dependent mRNA-decapping factor PAT1)
- POR1 (porin POR1)
- PRE1 (proteasome core particle subunit beta 4)
- PRR1 (serine/threonine protein kinase PRR1)
- PRS5 (ribose phosphate diphosphokinase subunit PRS5)
- PSA1 (mannose-1-phosphate guanylyltransferase)
- PTC5 (type 2C protein phosphatase PTC5)
- PWP2 (snoRNA-binding rRNA-processing protein PWP2)
- RAI1 (decapping nuclease)
- RIX1 (Rix1p)
- RKR1 (ubiquitin-protein ligase RKR1)
- RLI1 (Fe-S cluster-binding ribosome biosynthesis protein)
- RLP7 (Rlp7p)
- ROK1 (RNA-dependent ATPase ROK1)
- RPB3 (DNA-directed RNA polymerase II core subunit RPB3)
- RPF2 (rRNA-binding ribosome biosynthesis protein RPF2)
- RPL16A (60S ribosomal protein uL13 RPL16A)
- RPL18A (60S ribosomal protein eL18 RPL18A)
- RPL25 (60S ribosomal protein uL23 RPL25)
- RPL2A (60S ribosomal protein uL2 RPL2A)
- RPL5 (60S ribosomal protein uL18 RPL5)
- RPN1 (proteasome regulatory particle base subunit RPN1)
- RPN10 (proteasome regulatory particle base subunit RPN10)
- RPN11 (proteasome regulatory particle lid subunit RPN11)
- RPS0A (40S ribosomal protein uS2 RPS0A)
- RPT5 (proteasome regulatory particle base subunit RPT5)
- RQC1 (Rqc1p)
- RRP15 (rRNA-processing protein RRP15)
- RRP17 (rRNA-processing protein RRP17)
- RRP7 (Rrp7p)
- SAM50 (SAM complex subunit SAM50)
- SBA1 (Hsp90 cochaperone SBA1)
- SBP1 (Sbp1p)
- SCD6 (Scd6p)
- SCP160 (Scp160p)
- SDA1 (Sda1p)
- SEC7 (Arf family guanine nucleotide exchange factor SEC7)
- SHR3 (Shr3p)
- SLS1 (Sls1p)
- SMT3 (SUMO family protein SMT3)
- SMU2 (Smu2p)
- SNF1 (AMP-activated serine/threonine-protein kinase catalytic subunit SNF1)
- SNL1 (Snl1p)
- SPB4 (ATP-dependent RNA helicase SPB4)
- SPP382 (mRNA splicing protein SPP382)
- SSA1 (Hsp70 family ATPase SSA1)
- SSB1 (Hsp70 family ATPase SSB1)
- SSB2 (Hsp70 family ATPase SSB2)
- SUP35 (translation termination factor GTPase eRF3)
- SWE1 (tyrosine protein kinase SWE1)
- SWP1 (dolichyl-diphosphooligosaccharide-protein glycotransferase)
- TCB3 (Tcb3p)
- TMA108 (Tma108p)
- TMA46 (translation machinery-associated protein TMA46)
- TOM1 (E3 ubiquitin-protein ligase TOM1)
- TPK3 (cAMP-dependent protein kinase catalytic subunit TPK3)
- UBC
- UBP13 (ubiquitin-specific protease UBP13)
- UBP3 (mRNA-binding ubiquitin-specific protease UBP3)
- UBX2 (Ubx2p)
- UFO1 (SCF ubiquitin ligase complex subunit UFO1)
- ULP2 (SUMO protease ULP2)
- URA7 (CTP synthase URA7)
- UTP10 (snoRNA-binding rRNA-processing protein UTP10)
- UTP7 (Utp7p)
- VAM6 (Vam6p)
- VAM7 (Vam7p)
- YEF1 (NADH/NAD(+) kinase)
- YOR1 (ATP-binding cassette transporter YOR1)
- YPK3 (putative protein kinase YPK3)
- YTM1 (Ytm1p)
